# autoimmune disease of blood

Organism: Mus musculus
Source: Alliance of Genome Resources disease annotations
Evidence codes: IEA electronic annotation

An autoimmune disease that is the abnormal functioning of the immune system that causes your immune system to produce antibodies or T cells against cells and/or tissues in the blood.

Associated genes (1):
- C1galt1 (core 1 synthase, glycoprotein-N-acetylgalactosamine 3-beta-galactosyltransferase, 1): implicated via orthology, IEA based on C1GalTA (Dme)

Further genes annotated to more specific terms (33):
Alb, Ccr3, Ccr5, Cd36, Cd40, Cd40lg, Cd86, Ctla4, Dnmt3a, Dnmt3b, Fas, Fcgr2b, Fcgr3, Fcgr4, H2-Ab1, H2-Eb1, H2-Eb2, Igf1, Il10, Il18, Il1a, Il1rn, Il2, Il4, Itgb3,
Mir130a, Mir409, Plat, Ptpn22, Tgfb1, Thbd, Tslp, Vtn

Identifier: DOID:0060050
Parent terms: is a autoimmune disease
Child terms with annotated genes: granulomatosis with polyangiitis (9); autoimmune hemolytic anemia (2); primary thrombocytopenia (25)
